sporadic pheochromocytoma
Homo sapiens, GenCC gene-disease validity submissions

Identifier: MONDO:0017191

Genes (1):
- REXO2 (RNA exonuclease 2): limited (autosomal dominant, Ambry Genetics)
